# congenital myopathy 1A

Organism: Homo sapiens
Source: Alliance of Genome Resources disease annotations
Evidence codes: IAGP association of genotype and phenotype; IEA electronic annotation

A congenital myopathy that is characterized by muscle weakness primarily affecting the proximal muscles of the lower limbs beginning in infancy or early childhood, although later onset of symptoms has been reported and that has material basis in heterozygous mutation in the ryanodine receptor-1 gene (RYR1) on chromosome 19q13. Heterozygous mutation in the RYR1 gene also causes susceptibility to malignant hyperthermia-1 (MHS1), patients with CMYP1A are at risk for MHS. Biallelic mutations in the RYR1 gene cause autosomal recessive CMYP1B, which shows overlapping features, but is typically more severe.

Associated genes (3):
- RYR1 (ryanodine receptor 1): implicated, IAGP | implicated via orthology, IEA based on Ryr1 (Mmu), unc-68 (Cel)
- RYR2 (ryanodine receptor 2): implicated via orthology, IEA based on unc-68 (Cel)
- RYR3 (ryanodine receptor 3): implicated via orthology, IEA based on unc-68 (Cel)

Identifier: DOID:3529
Synonyms: autosomal dominant congenital myopathy 1A; CCD; CCO; central core disease; central core disease of muscle; central core diseases
Parent terms: is a autosomal dominant disease; is a autosomal recessive disease; is a congenital myopathy
